Organism: Mus musculus
Source: DoRothEA, low-confidence levels D and E
Confidence scale: A (highest, curated) to E (lowest, predicted from motifs or co-expression)

Confidence D, positive mode of regulation (186):
Abca4, Ablim3, Acap2, Adgrb3, Adgrv1, Adipoq, Aldh1a2, Angptl2, Ank3, Ano10, Antxr2, Anxa3, Arhgap12, Arhgap22, Ark2c, Arl5a, Astn2, Avl9, B4galnt4, Best1, Bhlhe40, Bloc1s4, Brd4, Cacnb4, Cap1,
Cc2d2a, Cdcp1, Cdh23, Cdkal1, Cfap263, Cfap74, Chchd6, Clec16a, Cnih3, Col15a1, Colgalt2, Cpeb4, Cped1, Cpne5, Cpq, Crtac1, Ctbs, Cyfip2, Cyria, Deup1, Dnajb12, Dock2, Dpf3, Dtnbp1, Dysf,
Edar, Epas1, Erg, Ern1, F2rl3, Fam114a1, Fam187b, Fam89a, Fbxo42, Ffar3, Fhl2, Fndc3b, Fosl2, Gab2, Gdf15, Gmpr, Gng12, Gprin3, Gse1, H3f3b, Hkdc1, Hs1bp3, Ifi208, Ifi213, Ifi214,
Igf2bp2, Il1a, Irag1, Itga8, Itga9, Itgb3, Itpr2, Kcng1, Kcnmb2, Kctd14, Laptm5, Lmo2, Lonp2, Lrba, Map1lc3b, Marchf3, Marf1, Masp1, Megf11, Metap1d, Mlph, Msr1, Mthfr, Myh9, Nav1,
Nav2, Neb, Nhlh1, Nkap, Nsmaf, Odf1, Oosp1, Or8s16, Pcbp1, Pcyt1a, Pdlim5, Pi4kb, Pias1, Pim1, Pip4k2a, Ppbp, Prkcb, Prpf31, Prss23, Ptpn12, Ptpn9, Ptprr, Pttg1ip, Pum1, Rab11a,
Rab33a, Rab7, Rbck1, Reln, Rhag, Rho, Rnf157, Rock2, Rp1, Rpgr, Rtn4, S100a2, Sdc3, Sel1l, Serpine1, Slc22a15, Slc22a23, Slc35f6, Slc6a6, Slit3, Smad6, Smad7, Snx9, Sox7, Spire1,
Sptan1, Sptbn1, St3gal2, Stard10, Stat3, Stk40, Strip1, Stxbp5, Susd1, Tbcd, Tbx15, Tbx6, Thada, Tkt, Tmem120b, Tnr, Tns3, Trib3, Trp53bp2, Tsc22d2, Tyw2, Ube2h, Ubr3, Usp20, Usp6nl,
Utp11, Vps13d, Vsir, Wdr11, Wipi1, Xpc, Xpo6, Zc3hav1, Zfp36l2, Zmynd8, Zzef1

Transcription factor: Zfy2 (zinc finger protein 2, Y-linked)
